Relations of Homo sapiens LSAMP in MSigDB transcription factor motif sets, through Pathway Commons

LSAMP has its expression controlled by CDX2; CEBPA; CEBPG; CUX1; ELF2; FOXM1; GATA1; GATA6; GFI1; MEIS1; NR3C1; PAX2; STAT5A; STAT5B.